GO term: catalytic activity, acting on DNA
Species: Gallus gallus
Database: Gene Ontology annotations
Description: Catalytic activity that acts to modify DNA.
Identifier: GO:0140097
Parent terms: is a catalytic activity, acting on a nucleic acid
Child terms with annotated genes: DNA strand exchange activity (2); DNA ligase activity (4); DNA photolyase activity (1); DNA topoisomerase activity (7); DNA nuclease activity (60); transposase activity (2); ATP-dependent activity, acting on DNA (109); DNA-methyltransferase activity (5); DNA N-glycosylase activity (12); DNA polymerase activity (132); DNA demethylase activity (5); 5'-deoxyribose-5-phosphate lyase activity (6); cohesin loader activity (3); tyrosyl-DNA phosphodiesterase activity (3); DNA 5-methylcytosine dioxygenase activity (3); cohesin unloader activity (2); DNA/DNA annealing activity (5)
Aspect: molecular function
Further genes annotated only to more specific terms: 321
Evidence codes: IEA electronic annotation

Genes annotated directly (3):
- DMC1 (DNA meiotic recombinase 1): enables, IEA
- DNASE1 (deoxyribonuclease 1): enables, IEA
- DNASE1L2 (deoxyribonuclease 1 like 2): enables, IEA
